STK11 (serine/threonine kinase 11)
Homo sapiens, KEA3, Cheng.KSIN library

Content: kinase-substrate interactions compiled by Cheng and colleagues

Substrates (34):
- CHGB (chromogranin B)
- GRK2 (G protein-coupled receptor kinase 2)
- SIK3 (SIK family kinase 3)
- STRADA (STE20 related adaptor alpha)
- PTEN (phosphatase and tensin homolog)
- BRSK2 (BR serine/threonine kinase 2)
- RNF4 (ring finger protein 4)
- TAF10 (TATA-box binding protein associated factor 10)
- NUAK2 (NUAK family kinase 2)
- SNRK (SNF related kinase)
- MARK4 (microtubule affinity regulating kinase 4)
- HDLBP (high density lipoprotein binding protein)
- SMAD2 (SMAD family member 2)
- NEIL2 (nei like DNA glycosylase 2)
- TFE3 (transcription factor binding to IGHM enhancer 3)
- CAMKK1 (calcium/calmodulin dependent protein kinase kinase 1)
- SIK1 (salt inducible kinase 1)
- MARK3 (microtubule affinity regulating kinase 3)
- BAD (BCL2 associated agonist of cell death)
- TRIP4 (thyroid hormone receptor interactor 4)
- TRIM14 (tripartite motif containing 14)
- TP53 (tumor protein p53)
- MARK2 (microtubule affinity regulating kinase 2)
- MARK1 (microtubule affinity regulating kinase 1)
- PRKAA1 (protein kinase AMP-activated catalytic subunit alpha 1)
- BRSK1 (BR serine/threonine kinase 1)
- MELK (maternal embryonic leucine zipper kinase)
- SAFB2 (scaffold attachment factor B2)
- TSNAX (translin associated factor X)
- SMAD4 (SMAD family member 4)
- SIK2 (salt inducible kinase 2)
- NUAK1 (NUAK family kinase 1)
- PFDN5 (prefoldin subunit 5)
- PAK1 (p21 (RAC1) activated kinase 1)
